Organism: Candida albicans SC5314
Source: Candida Genome Database phenotype annotations

Genes whose perturbation gives this phenotype (1):
- RBF1 (Rbf1p): null, homozygous diploid, classical genetics, various liquid and solid media PMID:9043120

Phenotype: germ tube formation: increased rate
Formation of an elongated evagination that develops from a yeast-form cell and continues growth to become a hyphal cell. The initiation of germ tube growth is referred to as the yeast-to-hyphal transition.
